# Thymic Carcinoid Tumor

Organism: Homo sapiens
Source: Harmonizome dataset DisGeNET Gene-Disease Associations
Set type: disease
Association: gene-disease associations curated from genetic association studies
Measurement: genetic association by data aggregation from genome-wide association and other genetic association studies

Genes (7):
- GHRH (growth hormone releasing hormone)
- MEN1 (menin 1)
- POMC (proopiomelanocortin)
- CD70 (CD70 molecule)
- SMUG1 (single-strand-selective monofunctional uracil-DNA glycosylase 1)
- GHSR (growth hormone secretagogue receptor)
- PAK3 (p21 (RAC1) activated kinase 3)

Link: https://www.disgenet.org/browser/0/1/0/C1336746
